Organism: Homo sapiens
Source: DSigDB
Evidence: ChEMBL activity

Targets (2):
- CYP1A2 (cytochrome P450 family 1 subfamily A member 2): AC50 199.53 nM
- HSD17B10 (hydroxysteroid 17-beta dehydrogenase 10): Potency 31622.8 nM

Compound: 5,7-dimethoxy-3-(pyridin-4-yl)quinoline
